maturation of 5.8S rRNA from tricistronic rRNA transcript (SSU-rRNA, 5.8S rRNA, LSU-rRNA)
Rattus norvegicus, Gene Ontology annotations

Any process involved in the maturation of an rRNA molecule originally produced as part of a tricistronic rRNA transcript that contained the Small SubUnit (SSU) rRNA, the 5.8S rRNA, and the Large SubUnit (LSU) rRNA, in that order, from 5' to 3' along the primary transcript.

Identifier: GO:0000466
Parent terms: is a maturation of 5.8S rRNA
Child terms with annotated genes: endonucleolytic cleavage in ITS1 to separate SSU-rRNA from 5.8S rRNA and LSU-rRNA from tricistronic rRNA transcript (SSU-rRNA, 5.8S rRNA, LSU-rRNA) (11); cleavage in ITS2 between 5.8S rRNA and LSU-rRNA of tricistronic rRNA transcript (SSU-rRNA, 5.8S rRNA, LSU-rRNA) (7); exonucleolytic trimming to generate mature 3'-end of 5.8S rRNA from tricistronic rRNA transcript (SSU-rRNA, 5.8S rRNA, LSU-rRNA) (9)
Aspect: biological process
Evidence codes: IBA biological aspect of ancestor; IEA electronic annotation; ISO sequence orthology; ISS sequence or structural similarity

Genes annotated directly (3):
- Pes1 (pescadillo ribosomal biogenesis factor 1): involved in, ISS; IEA; ISO
- Bop1 (BOP1 ribosomal biogenesis factor): involved in, IEA
- Wdr12 (WD repeat domain 12): involved in, ISS; IBA; IEA; ISO

Genes annotated directly: involved in, IBA (5):
- Nsa2 (NSA2 ribosome biogenesis factor)
- Ftsj3 (FtsJ RNA 2'-O-methyltransferase 3)
- Rrp15 (ribosomal RNA processing 15 homolog)
- Rpf1 (ribosome production factor 1)
- Urb1 (URB1 ribosome biogenesis factor)

Further genes annotated to more specific terms (26):
- Abt1 (activator of basal transcription 1)
- Eri1 (exoribonuclease 1)
- Eri2 (ERI1 exoribonuclease family member 2)
- Eri3 (ERI1 exoribonuclease family member 3)
- Exosc1 (exosome component 1)
- Exosc10 (exosome component 10)
- Exosc2 (exosome component 2)
- Exosc3 (exosome component 3)
- Exosc8 (exosome component 8)
- Exosc9 (exosome component 9)
- Fcf1 (Fcf1 rRNA-processing protein)
- Kri1 (KRI1 homolog)
- LOC100359505 (40S ribosomal protein S21-like)
- LOC120097744 (60S ribosomal protein L37-like)
- Nol9 (nucleolar protein 9)
- Nop9 (NOP9 nucleolar protein)
- Npm1 (nucleophosmin 1)
- Pop1 (POP1 ribonuclease P/MRP subunit)
- Rcl1 (RNA terminal phosphate cyclase-like 1)
- Rpl37 (ribosomal protein L37)
- Rpl37l1 (ribosomal protein L37-like 1)
- Rpl37l4 (ribosomal protein L37 like 4)
- Rpp40 (ribonuclease P/MRP subunit p40)
- Rps21 (ribosomal protein S21)
- Rrp9 (ribosomal RNA processing 9, U3 small nucleolar RNA binding protein)
- Rrs1 (regulator of ribosome synthesis 1)
